Therapeutic Target Database, clinical trial target

Drugs by highest clinical status
Phase 2: JNJ-74494550
Phase 1/2: 4SCAR19 and 4SCAR70 (car-t-cell-therapy(dual specific))
Phase 1: MDX-1203; MDX-1411; BMS-936561 (modulator); SGN-70; SGN-CD70A; Anti-hCD70 CAR transduced PBL (car-t-cell-therapy); AMG 172 (modulator); SEA-CD70; CTX130
Discontinued in Phase 1: Vorsetuzumab mafodotin
Investigative: TriMixDC

Function: Plays a role in T-cell activation. Induces the proliferation of costimulated T-cells and enhances the generation of cytolytic T-cells. Cytokine that binds to CD27.
Class: Cytokine: tumor necrosis factor
Synonyms: Tumor necrosis factor ligandsuperfamily member 7; Tumor necrosis factor ligand superfamily member 7; TNFSF7; CD27LG; CD27L; CD27 ligand
Gene: CD70
Target: CD70 antigen (CD27-L)
